Gene set: pre-eclampsia
Species: Homo sapiens
Database: Harmonizome dataset DISEASES Text-mining Gene-Disease Association Evidence Scores
Description: A hypertension occurring during pregnancy characterized by large amounts of protein in the urine (proteinuria) and edema, usually by the last trimester of pregnancy. (Human Disease Ontology, DOID_10591)
Set type: disease
Association: gene-disease associations from automated text-mining of biomedical literature
Measurement: association by text-mining

Genes (650):
PGF, FLT1, LGALS13, PAPPA, F5, SERPINC1, STOX1, PIGF, AGT, NOS3, MTHFR, HLA-G, LEP, GCM1, F2, CSH1, CSH2, VEGFA, PAPPA2, FN1, EDN1, LNPEP, ADAM12, ALB, REN,
NOTCH1, PROS1, INS, F2R, PLG, F3, GLS2, TNF, SERPINH1, IGFBP1, NPPA, VCAM1, PLAC1, CTBS, AFP, PPBP, CRP, THBD, SELE, SOD2, HADHA, HLA-C, IL6, SERPINE1, ICAM1,
AGTR1, GPX4, ACE, KNG1, GPX1, VWF, MGAM, ERVW-1, SELP, GOT1, GPX5, CRH, GOT2, ERVFRD-1, MIR210, ADM, FGR, HMOX1, HIF1A, HP, HPR, MMP9, UNK, HTRA4, HSD11B2,
APOH, CRHBP, ENPEP, IGF1, TFPI2, SERPINB2, CAT, ACVR2A, LGALS1, KISS1, TGFB1, TFPI, IL1B, KDR, IL10, SERPINF2, ANGPT2, MMP2, ANGPT1, TGFB3, RHD, ADAMTS13, PROK1, TTLL5, CDH5,
OLR1, APEH, CORIN, DNAH8, ANXA5, INHA, TSPY3, TSPY10, LEPR, C19orf33, PSG9, HLA-A, SPTB, F8, ALPP, ALPG, ALPL, HLA-E, STOX2, FST, COMT, SHBG, PRG4, SRY, IDO1,
GAPDH, TIMP1, DHX34, PLAT, HSPA4, DECR1, AVP, SIGLEC6, NAMPT, ESAM, CST3, TLR4, NCAM1, PCDHB7, KRT18, ITGAM, ANKRD37, ZSCAN1, ACTB, CCN3, CP, CEACAM8, LCN2, PAEP, FASLG,
TIMP2, CDKN1C, CYP11B2, ACTG1, RHCE, NOSTRIN, IGFBP3, OR10T2, PDCD2L, UTS2, ENG, GSTA1, NPHS1, CCN1, CD63, EDNRA, CPB2, GTF2E1, OR10K2, SELL, CLIC3, INSL4, PRDX5, FSTL3, MZF1,
HBA2, FGD1, VSIG4, CD4, CD79A, HBA1, GSTA3, ITGBL1, GSTA2, GSTA4, ANG, POMC, SLAMF8, CTNNA3, SERPINA3, ACVR1C, DDAH1, CASP3, ERAP2, DDAH2, ERF, UCN, LYPD6, PON1, HTRA1,
KIR3DL2, CXCL8, TMEM207, C5AR1, RETN, SLC41A3, FOXP3, IGF2, SH3PXD2A, OR10K1, GPX3, ZNF699, PTGIS, RBP4, TBXAS1, NPHS2, SLC41A1, TXN, TF, APOB, AMBP, ENKUR, SLC24A3, MMP1, PLAU,
ABO, CALCRL, APOC3, TACR3, CUEDC1, ANGPTL6, HRG, NR3C2, NR1H2, EPB41L5, EPHX1, SLC41A2, SPIN4, TLR2, PPIH, DCTD, LGALS14, LAIR2, MMP15, EDF1, MCAM, ARL5B, APOA1, PTH, NELFCD,
F7, EGFL7, CMA1, INHBA, TNFRSF1A, VEGFC, B2M, PTGIR, CHURC1, MIF, BOK, INHBB, FTL, FTH1, PCDH12, CBS, COG2, ELANE, CALCA, CNTNAP3, OR4F29, PF4, FBXL20, TEAD3, HBEGF,
PTGS1, GDF2, CTRL, TIMP3, KLRC2, BAX, TNFRSF25, PARD3, PROC, TBXA2R, RDH13, CFI, CADM1, CPVL, CLEC4C, SRPX2, AGER, CDH1, IL18, ADORA2B, IL4, ADAM30, COL18A1, TGFBRAP1, KCMF1,
IL1RN, ATP2B1, AKT1, COL4A2, TTR, CD209, VDR, IGLV1-51, NFAT5, LPA, PLA2G1B, TLR3, FCN2, UFL1, NDRG1, PRCP, SH2B2, INSL3, EHD4, NONO, GATAD1, SLITRK4, MFSD2A, KLF8, INSL6,
GNLY, ZFPL1, SLC1A5, RAMP1, TPO, ZBTB7B, NDUFS4, IL31RA, CUTA, GSTP1, RASSF1, S100B, NOS2, ADRB3, SLC5A7, SERPINA7, PIGH, CFAP74, LIG3, IGSF3, SIAE, APOE, EPHB4, NFE2L2, SERPINI2,
GSR, TFRC, ACOX2, BMP10, SLC16A10, LPL, FBL, EFNB2, KISS1R, ARR3, CD34, PIH2, TPRG1L, MPIG6B, HPGD, MPO, KRT7, HADH, RXFP1, DLX4, BTNL9, SDC1, CSF2, HSF1, FEZF1,
PRRC2A, CYP24A1, NPPC, LDHA, SYDE1, PER1, MNAT1, CNN3, GNA14, ARL6IP5, NAAA, CCL2, CXCL10, DBNL, FEZF2, PTGS2, CD40LG, ADA, KIR2DL1, PDIA3, ITGA2B, ANXA2, CFB, PTPRE, GADD45A,
PSG8, GNB3, ECE1, ESR1, INMT, IL1A, PROZ, ACE2, PZP, PPARG, FBLL1, PROKR1, CRHR1, AKT1S1, CDK11A, OCLN, TTC34, ASCL2, PFAS, TXNRD3, CYBA, SEMA4B, DCN, KIF17, TAC3,
NPR1, GUCY2C, MAOA, SLCO4C1, CNN2, IL15, ESR2, TXNRD1, GGCT, EHD3, ERAP1, C3, TNFSF12, SERPIND1, CHMP5, GTF2H5, PDGFC, HSD3B1, SEBOX, ISCU, UCN3, SERPINA12, BHLHE40, IL2, CDH11,
EBAG9, PSMD1, HSPA1B, EPAS1, ITM2A, GC, PIK3R2, AQP9, SYNPO, FCN3, UCN2, CCDC27, CD46, ADIPOR2, SORBS1, ACOT7, CFH, KCNN4, BCHE, NR1H3, LARS1, MIR26B, NDUFA12, C7, CTSD,
URI1, LUZP6, LHCGR, SELENOS, HPD, DLGAP2, NAA50, CD19, AGTR2, CFHR2, MAEA, HSPA1A, LAP3, SERPINA6, FABP4, LRRTM3, PSMC5, NFE2L3, ADIPOR1, NOMO1, TRPV6, NADSYN1, ETV7, ERP44, ATF3,
GNB1, CHIT1, PMCH, SERPINA1, NPY, PEX10, SELENBP1, HSD3B2, KAT8, PDIA2, RARRES2, C4BPA, GPR183, ITGA1, FBXW2, MMP26, TNNI3, KLRC1, KCNE5, ACVR1B, MET, LTF, SERPINA5, ERCC2, SIGLEC9,
TIE1, GRB2, GNA12, DAXX, CALR, FIGLA, HSD17B6, FGL2, IL2RA, ANXA6, DEFA4, MMP14, UMOD, AKR1C3, GPANK1, LHB, CTHRC1, MMP8, LPAR2, IL16, HADHB, APEX1, RERE, AHSP, WWTR1,
GPT, PARVA, CTNNA1, BBS1, LRSAM1, RAET1E, PIGA, KCNAB2, AQP11, BEX1, BEX2, NEGR1, ARSI, DACT3, AQP4, KLHL21, NDUFS7, WRAP73, NDUFS3, EXOSC4, GABRA1, GRIN2C, TNFRSF18, DUSP9, LOC102724852,
SAMD11, FERMT1, IL33R, SHD, AQP7, AQP8, POU3F4, SLC25A13, XRCC6, LVRN, PNMA1, HIF1AN, CGB7, CGB5, NALF2, SUOX, MMP24, ITIH4, ACADVL, CGB3, CGB8, KLRC3, CPT2, LAMP3, POSTN,
ACADS, RGS2, PRDM2, SPATA21, TALDO1, ACSL1, MMP17, COMMD1, LY75, DLK1, C1QTNF12, CLDN16, SULT2A1, LRBA, LIPC, NTN1, IFNGR1, MCAT, FAS, ASPH, SH3BP5, CD74, BIN2, TREM1, VAMP8,
PPT2, MMP28, SENP1, SERPINE2, PRSS8, CD8B, SLC8A1, CPN1, AQP5, CDA, FLT4, HES5, KHDRBS1, AQP1, HSPA9, ACKR5, RER1, AQP3, POU2F3, JUNB, XRCC3, MANBA, CDKN2A, MMP16, EGLN2
